Organism: Mus musculus
Source: miEAA, miRBase Seed family mature

microRNAs (1):
mmu-miR-7036a-5p

microRNA set: GCGGGGU
